# hsa-miR-1244

Organism: Homo sapiens
Source: DIANA-TarBase v9

Targets supported by HITS-CLIP (40):
- ADAM9 (ADAM metallopeptidase domain 9)
- ANKFY1 (ankyrin repeat and FYVE domain containing 1)
- CCDC68 (coiled-coil domain containing 68)
- CIPC (CLOCK interacting pacemaker)
- COPB1 (coat protein complex I subunit beta 1)
- EIF4E3 (eukaryotic translation initiation factor 4E family member 3)
- ELAVL4 (ELAV like RNA binding protein 4)
- EXT2 (exostosin glycosyltransferase 2)
- FAF2 (Fas associated factor family member 2)
- GAPDH (glyceraldehyde-3-phosphate dehydrogenase)
- GYG1 (glycogenin 1)
- HIF1A (hypoxia inducible factor 1 subunit alpha)
- HOMER1 (homer scaffold protein 1)
- JARID2 (jumonji and AT-rich interaction domain containing 2)
- KCTD3 (potassium channel tetramerization domain containing 3)
- KLHL4 (kelch like family member 4)
- NBEAL1 (neurobeachin like 1)
- NRBP1 (nuclear receptor binding protein 1)
- NUP160 (nucleoporin 160)
- P2RX4 (purinergic receptor P2X 4)
- PLD3 (phospholipase D family member 3)
- PLD5 (phospholipase D family member 5)
- PLEKHM2 (pleckstrin homology and RUN domain containing M2)
- PPP1R37 (protein phosphatase 1 regulatory subunit 37)
- PPP5C (protein phosphatase 5 catalytic subunit)
- PSME4 (proteasome activator subunit 4)
- PURA (purine rich element binding protein A)
- RHOA (ras homolog family member A)
- RUNX1T1 (RUNX1 partner transcriptional co-repressor 1)
- RYR2 (ryanodine receptor 2)
- SLC20A2 (solute carrier family 20 member 2)
- SNU13 (small nuclear ribonucleoprotein 13)
- SOBP (sine oculis binding protein homolog)
- SP4 (Sp4 transcription factor)
- SPAST (spastin)
- TBC1D12 (TBC1 domain family member 12)
- TMEM248 (transmembrane protein 248)
- UNC13C (unc-13 homolog C)
- WAC (WW domain containing adaptor with coiled-coil)
- ZFR (zinc finger RNA binding protein)
